Gene set: scleroderma
Species: Homo sapiens
Database: Harmonizome dataset GWASdb SNP-Disease Associations
Description: A rheumatic disease and collagen disease that involves the abnormal growth of connective tissue, which supports the skin and internal organs. (Human Disease Ontology, DOID_419)
Link: http://jjwanglab.org/gwasdb/gwasdb2/gwasdb2/go_trait/DOID:419
Set type: disease
Association: gene-disease associations by manual GWAS curation
Measurement: genetic association by data aggregation from genome-wide association and other genetic association studies

Genes (86):
HLA-DRA, STAT4, NOTCH4, HLA-DPA1, TNIP1, TNPO3, IL12RB2, SOX5, ITGAM, PXK, KIAA0319L, PSORS1C1, LOC100506023, AGER, TNXB, CD247, HLA-DPB1, LRMDA, JAZF1, HSPA1L, SAMD9L, WHR1, ANKS1A, HLA-DQB2, ATG5,
AVEN, LINC00305, MSH5, GRB2, PHRF1, GRB10, CLCA1, BANP, MACROD2, TSBP1, RAMP1, CNTNAP2, BBS5, GRK4, PRRC2A, UPK1B, DPH2, ABCC9, STPG2, TTC7A, RHPN2, TMTC1, PDE4B, ANKRD44, ITPR1,
LAMC2, OPCML, IKZF3, CDH18, DYSF, ICA1, ADARB2, UBE2L3, SMAD3, CNDP2, SORCS2, DGKQ, RBMS3, ASAP1, BANK1, ZNF423, SLIT3, GALNT17, CACNA2D1, SFSWAP, ARMC9, TSPAN16, IRAK2, NOL10, CHODL,
NPAS3, C1QB, SUSD3, CADPS2, FBXO32, HPGDS, PALM2AKAP2, TMEM39A, RSBN1, FCGR2A, MCAT
